GO term: viral budding
Species: Bos taurus
Database: Gene Ontology annotations
Description: A viral process by which enveloped viruses acquire a host-derived membrane enriched in viral proteins to form their external envelope. The process starts when nucleocapsids, assembled or in the process of being built, induce formation of a membrane curvature in the host plasma or organelle membrane and wrap up in the forming bud. The process ends when the bud is eventually pinched off by membrane scission to release the enveloped particle into the lumenal or extracellular space.
Identifier: GO:0046755
Parent terms: is a viral process; part of virion assembly
Child terms with annotated genes: viral budding via host ESCRT complex (10); viral budding from plasma membrane (8)
Aspect: biological process
Evidence codes: IBA biological aspect of ancestor; IEA electronic annotation

Genes annotated directly (1):
- MVB12A (multivesicular body subunit 12A): involved in, IBA; IEA

Genes annotated directly: involved in, IEA (4):
- CHMP5 (charged multivesicular body protein 5)
- LRSAM1 (leucine rich repeat and sterile alpha motif containing 1)
- LOC786363 (tumor susceptibility gene 101 protein)
- MVB12B (multivesicular body subunit 12B)

Further genes annotated to more specific terms (9):
- VPS37C (VPS37C subunit of ESCRT-I)
- VPS37B (VPS37B subunit of ESCRT-I)
- VPS4A (vacuolar protein sorting 4 homolog A)
- CHMP4A (charged multivesicular body protein 4A)
- VPS4B (vacuolar protein sorting 4 homolog B)
- CHMP4C (charged multivesicular body protein 4C)
- CHMP6 (charged multivesicular body protein 6)
- CHMP3 (charged multivesicular body protein 3)
- CHMP1B (charged multivesicular body protein 1B)
